G3BP1
Homo sapiens, Harmonizome dataset Pathway Commons Protein-Protein Interactions

GTPase activating protein (SH3 domain) binding protein 1. This gene encodes one of the DNA-unwinding enzymes which prefers partially unwound 3'-tailed substrates and can also unwind partial RNA/DNA and RNA/RNA duplexes in an ATP-dependent fashion. This enzyme is a member of the heterogeneous nuclear RNA-binding proteins and is also an element of the Ras signal transduction pathway. It binds specifically to the Ras-GTPase-activating protein by associating with its SH3 domain. Several alternatively spliced transcript variants of this gene have been described, but the full-length nature of some of these variants has not been determined. [provided by RefSeq, Jul 2008] (NCBI Entrez Gene Database, 10146)

Link: http://www.ncbi.nlm.nih.gov/gene/10146
Set type: interacting protein
Association: protein-protein associations from low-throughput or high-throughput protein-protein interaction data
Measurement: association by data aggregation

Genes (2030):
A1CF A2ML1 AAK1 AAMP AARD AARS1 ABCE1 ABCF1 ABL2 ABO ABT1 ACACA ACADM ACADVL ACAT1 ACBD5 ACLY ACO2 ACOT9 ACOX1 ACOX3 ACP1 ACSL3 ACSL5 ACSM3
ACTA1 ACTA2 ACTB ACTBL2 ACTC1 ACTG1 ACTN1 ACTN4 ACTR1A ACTR2 ACTR3 ACVR1 ACVR1B ACVR2B ADAM28 ADAMTSL4 ADAP1 ADCK1 ADD1 ADD3 ADK AFDN AFF4 AGBL1 AGL
AGO1 AGO2 AGPS AHCY AHNAK AHSA1 AIFM1 AIMP1 AIMP2 AIP AK2 AKAP1 AKAP8 AKR7A2 AKT1 ALB ALDH18A1 ALDH1B1 ALDH2 ALDH3A2 ALDH9A1 ALDOA ALDOC ALKBH5 ALKBH7
ALPK3 ALYREF AMPD1 ANAPC5 ANAPC7 ANK2 ANKFY1 ANKHD1 ANKRD17 ANKRD30B ANP32A ANP32B ANXA1 ANXA11 ANXA2 ANXA4 ANXA6 ANXA7 AP1B1 AP2A1 AP2A2 AP2B1 AP2M1 AP2S1 AP3D1
AP3S1 APEX1 API5 APLP1 APOBEC3B APOBEC3C APOE APOL2 APP APRT AQR ARAF ARCN1 ARF1 ARF3 ARF4 ARF5 ARF6 ARG1 ARHGAP1 ARHGAP32 ARHGAP8 ARHGEF2 ARHGEF7 ARL1
ARL2 ARPC3 ARPC5 ARR3 ARRB1 ARRB2 ARSB ASCC2 ASCC3 ASF1A ASF1B ASPH ATAD3A ATAD3B ATF2 ATG16L1 ATG3 ATG4B ATG7 ATIC ATP1A1 ATP1A2 ATP5F1A ATP5F1B ATP5F1C
ATP5F1D ATP5ME ATP5MG ATP5PB ATP5PD ATP5PO ATP6V1G2 ATP9A ATXN2 ATXN2L AUH AURKA AURKB AZGP1 AZI2 AZU1 B3GAT3 BACH2 BAG4 BANF1 BCAS2 BCKDHA BCL2L2-PABPN1 BCLAF1 BEND3
BLVRB BMI1 BMP2K BMPR1A BMS1 BOLA2 BPIFC BRAF BRD3 BRI3BP BRIX1 BTK BUB3 BUD23 BUD31 BYSL BZW1 BZW2 C18orf32 C19orf53 C1orf35 C1QBP C2CD5 C8orf33 CACYBP
CAD CALD1 CALM1 CALML5 CALR CALU CAMK2B CAMK2D CAMK2G CAMKK2 CAMSAP3 CAND1 CANX CAPN1 CAPNS1 CAPRIN1 CAPZA1 CAPZB CARM1 CASC3 CAT CAVIN1 CAVIN3 CBL CBR1
CBR3 CBS CBX3 CC2D1A CCAR1 CCDC124 CCDC59 CCDC85B CCDC85C CCDC86 CCDC88C CCNH CCT2 CCT3 CCT4 CCT5 CCT6A CCT7 CCT8 CD2AP CD44 CD46 CD81 CD9 CDC37
CDC42 CDC42BPB CDC5L CDH1 CDK1 CDK12 CDK2 CDK2AP1 CDK4 CDK5 CDK7 CDK9 CDKN2AIP CDSN CELF1 CELF2 CENPV CFAP410 CFL1 CGGBP1 CHAF1B CHCHD1 CHCHD3 CHD3 CHD4
CHERP CHLSN CHMP2A CHMP4B CHTF18 CHTOP CIRBP CKAP4 CKAP5 CKB CLDN3 CLGN CLIC1 CLINT1 CLK1 CLNS1A CLPB CLTA CLTC CLTCL1 CMAS CMSS1 CMYA5 CNBP CNN2
CNN3 CNOT1 CNOT9 CNP COA6 COASY COBLL1 COL17A1 COLGALT1 COPA COPB1 COPB2 COPG2 COPS5 COPZ1 COQ8A CORO1C COXFA4 CPNE1 CPNE8 CPSF1 CPSF2 CPSF3 CPSF6 CPSF7
CPT1A CPVL CRCP CRKL CRYBG1 CRYZ CSDE1 CSE1L CSK CSN2 CSNK1A1 CSNK1D CSNK1E CSNK1G3 CSNK2A1 CSNK2A2 CSNK2B CST4 CSTA CSTB CSTF1 CSTF2 CSTF3 CTCF CTNNB1
CTNND1 CTPS1 CTSA CTSD CTSG CTSH CTTN CUL1 CUL3 CWF19L1 CWF19L2 CYCS CYFIP1 CYP2C8 CYP4Z2P CYTH1 CYTH2 CYTH3 DAP3 DARS1 DARS2 DAZAP1 DBN1 DBR1 DCD
DCK DCTPP1 DCXR DDB1 DDB2 DDOST DDR1 DDRGK1 DDX1 DDX17 DDX18 DDX21 DDX23 DDX24 DDX27 DDX28 DDX39B DDX3X DDX3Y DDX42 DDX46 DDX47 DDX5 DDX50 DDX54
DDX55 DDX56 DDX6 DECR1 DECR2 DEK DGAT2L7P DGKE DGKG DGKH DGKZ DHCR24 DHRS2 DHX15 DHX16 DHX30 DHX36 DHX37 DHX38 DHX40 DHX57 DHX8 DHX9 DIAPH1 DIS3
DIS3L2 DKC1 DLAT DLD DLST DMD DNAAF4 DNAH1 DNAH2 DNAH3 DNAJA1 DNAJB1 DNAJB11 DNAJC10 DNAJC13 DNAJC3 DNAJC7 DNAJC9 DNM2 DNMT1 DOCK1 DOCK5 DOCK7 DOK1 DOK2
DOK7 DPF2 DPY30 DRG1 DSC2 DSG1 DSG4 DSP DSTN DTX1 DTYMK DUS3L DUSP23 DUT DVL1 DVL2 DVL3 DYNC1H1 DYNC1I2 DYNC1LI1 DYNC1LI2 DYRK1A EBNA1BP2 ECH1 ECPAS
EDC4 EDEM3 EEF1A1 EEF1A2 EEF1B2 EEF1D EEF1E1 EEF1G EEF2 EFEMP1 EFTUD2 EHD1 EHD4 EHHADH EIF2AK1 EIF2AK2 EIF2AK4 EIF2B3 EIF2S1 EIF2S2 EIF2S3 EIF3A EIF3B EIF3C EIF3D
EIF3E EIF3F EIF3G EIF3H EIF3I EIF3J EIF3K EIF3L EIF3M EIF4A1 EIF4A3 EIF4B EIF4E EIF4G1 EIF4G2 EIF4G3 EIF4H EIF5A EIF5A2 EIF5B EIF6 ELAVL1 EMD EMG1 EML4
ENO1 ENO2 EP400 EPB41 EPB41L1 EPB41L2 EPB41L5 EPCAM EPDR1 EPHA8 EPHB1 EPHB2 EPHB4 EPN1 EPPK1 EPRS1 EPS15 EPS15L1 ERAP1 ERH ERI1 ERLIN1 ERP44 ESD ESF1
ESR1 ESRP2 ESYT1 ESYT2 ETF1 ETHE1 EVL EWSR1 EXOSC1 EXOSC10 EXOSC2 EXOSC3 EXOSC4 EXOSC5 EXOSC6 EXOSC7 EXOSC9 EZR F7 FAF1 FAM120A FAM133B FAM91A1 FANCI FAR1
FAR2 FARP1 FARSB FASN FASTKD2 FAU FBL FBXO25 FCF1 FDFT1 FEN1 FER FERMT3 FGFBP1 FGFR1 FHOD1 FIP1L1 FKBP4 FLCN FLG2 FLNA FLNB FLNC FLOT1 FMR1
FN1 FNIP1 FNTA FOXK1 FOXK2 FRYL FSCN1 FTO FTSJ3 FUBP1 FUBP3 FUS FXR1 FXR2 FYN FYTTD1 G3BP2 G6PD GABARAP GABARAPL1 GABARAPL2 GAK GALK1 GANAB GAPDH
GAPVD1 GAR1 GARS1 GART GBE1 GCN1 GDI2 GEMIN2 GEMIN5 GET3 GET4 GFAP GFM1 GFPT1 GGCT GIGYF2 GLA GLRX3 GLUD1 GLYR1 GM2A GMPPA GMPS GNAI3 GNB1
GNB1L GNB2 GNB4 GNL2 GNL3 GNPAT GOLGA2 GOLGA7 GP1BB GPATCH4 GPC4 GPC6 GPI GPKOW GRAMD1A GRB2 GRB7 GRSF1 GRWD1 GSK3A GSK3B GSN GSTK1 GSTP1 GTF2B
GTF2E1 GTF2E2 GTF2I GTF3C1 GTF3C2 GTF3C3 GTF3C4 GTF3C5 GTPBP1 GTPBP10 GTPBP4 GUCY2F GUF1 GVINP1 GYG1 GYS1 H1-0 H1-1 H1-10 H1-2 H1-3 H1-4 H1-5 H2AC13 H2AC19
H2AC4 H2AX H2AZ2 H2BC1 H2BC13 H2BC17 H2BC21 H3-3A H3-4 H3C2 H4C6 HACD3 HADHA HADHB HARS1 HARS2 HAT1 HBA2 HBE1 HBG1 HBG2 HBZ HCK HDAC1 HDAC2
HDAC6 HDLBP HEATR1 HECTD1 HEXIM1 HEXIM2 HIP1 HIP1R HIPK1 HK2 HKDC1 HLA-A HLA-B HLA-H HMGA1 HMGB1 HMGB2 HMGB3 HNF4A HNRNPA0 HNRNPA1 HNRNPA1L2 HNRNPA2B1 HNRNPA3 HNRNPAB
HNRNPC HNRNPD HNRNPDL HNRNPF HNRNPH1 HNRNPH2 HNRNPH3 HNRNPK HNRNPL HNRNPLL HNRNPM HNRNPR HNRNPU HNRNPUL1 HNRNPUL2 HP1BP3 HPRT1 HPSE HRNR HS2ST1 HSCB HSD17B10 HSD17B4 HSD17B8 HSDL2
HSP90AA1 HSP90AA2P HSP90AB1 HSP90B1 HSPA13 HSPA1B HSPA1L HSPA4 HSPA4L HSPA5 HSPA6 HSPA7 HSPA8 HSPA9 HSPB1 HSPD1 HSPE1 HSPH1 HTATSF1 HYOU1 IARS1 IFI16 IFIT5 IFRD2 IGF2BP1
IGF2BP2 IGF2BP3 IGF2R IGHG1 IGHG2 IGHM IGKV1-5 IK IKBKE IL7R ILF2 ILF3 IMMT IMP3 IMPDH2 INA INPPL1 INTS1 INTS3 IPO5 IPO7 IQGAP1 IQGAP2 IRGQ IRS4
ISG15 ISG20L2 IST1 ISY1 ITGA2 ITGA3 ITGA4 ITGA5 ITGA6 ITGB1 ITGB2 ITGB4 ITK ITSN2 JAK1 JAK2 JUP KARS1 KBTBD6 KCMF1 KCNAB1 KCNAB2 KCND3 KCNH2 KCTD12
KCTD3 KEAP1 KHDRBS1 KHSRP KIDINS220 KIF2A KIF2C KIF3A KIF5A KIF5B KIFC1 KIT KLF16 KPNA2 KPNB1 KRAS KRI1 KRT1 KRT10 KRT13 KRT14 KRT16 KRT17 KRT19 KRT2
KRT24 KRT3 KRT31 KRT33B KRT35 KRT4 KRT5 KRT6A KRT6B KRT6C KRT71 KRT75 KRT76 KRT77 KRT78 KRT8 KRT80 KRT82 KRT85 KRT9 KTN1 KYAT3 LACTB LAD1 LAMA5
LANCL1 LARP1 LARP1B LARP4 LARP4B LARP7 LARS1 LBR LCK LDHA LDHB LDLR LETM2 LGALS1 LGALS3 LGALS3BP LGALS4 LGALS7B LGMN LIG3 LIMA1 LIMK1 LIMK2 LIMS1 LIN28B
LIN7A LIN7C LLGL1 LLGL2 LMNA LMNB1 LONP1 LRCH2 LRPPRC LRRC15 LRRC47 LRRC57 LRRC59 LRRFIP1 LSG1 LSM1 LSM12 LSM14A LSM14B LSM2 LSM3 LSM4 LSM6 LSM7 LUC7L
LUC7L2 LUC7L3 LUZP2 LYAR LYN LYPLA1 LYPLA2 LYZ MACF1 MACROD1 MACROH2A1 MAGED2 MAGT1 MAP1B MAP1S MAP2K2 MAP3K1 MAP3K11 MAP3K2 MAP3K3 MAP3K4 MAP4 MAP4K2 MAP4K4 MAP4K5
MAPK1 MAPK13 MAPK14 MAPK3 MAPK6 MAPK9 MAPRE1 MARCKS MARCKSL1 MARK2 MARK3 MARK4 MARS1 MATR3 MAZ MBNL1 MCCC2 MCM2 MCM3 MCM4 MCM5 MCM7 MCRIP2 MDH2 MDM2
MDN1 ME2 MED1 MELK MEMO1 METTL1 METTL16 METTL17 MEX3C MGME1 MGMT MICU1 MICU2 MIDEAS MIF MKI67 MLLT1 MNAT1 MNDA MOGS MORF4L2 MOV10 MPG MPHOSPH10 MPO
MPP2 MPRIP MRM1 MRPL11 MRPL12 MRPL15 MRPL16 MRPL18 MRPL19 MRPL22 MRPL40 MRPL41 MRPL43 MRPL45 MRPL48 MRPL9 MRPS11 MRPS12 MRPS14 MRPS15 MRPS16 MRPS17 MRPS18B MRPS18C MRPS2
MRPS23 MRPS26 MRPS27 MRPS28 MRPS31 MRPS34 MRPS35 MRPS7 MRPS9 MRTO4 MSH2 MSH3 MSH6 MSI2 MSN MTDH MTFMT MTHFD1 MTHFD1L MTOR MTPN MTREX MX1 MYBBP1A MYCBP2
MYH14 MYH9 MYL12A MYL12B MYL6 MYL6B MYO18A MYO1B MYO1C MYO1D MYO1E MYO6 NAA15 NAA38 NACA NAP1L1 NAP1L4 NAPA NARS1 NARS2 NASP NAT10 NBR1 NCAPD3 NCBP1
NCK2 NCOA7 NDUFA2 NDUFS1 NDUFS3 NEDD4 NEK11 NEK9 NELFA NELFB NELFCD NELFE NFATC2IP NFKB1 NIF3L1 NIP7 NIPSNAP1 NIPSNAP2 NKRF NLK NME1 NME2 NME4 NMT1 NOA1
NOB1 NOC2L NOC3L NOC4L NOL6 NOLC1 NOM1 NONO NOP10 NOP14 NOP16 NOP2 NOP53 NOP56 NOP58 NOP9 NPLOC4 NPM1 NQO1 NQO2 NSDHL NSF NSMAF NSRP1 NSUN2
NSUN4 NTPCR NTRK1 NUCLEOLIN NUDC NUDT1 NUDT16 NUDT16L1 NUDT21 NUDT4 NUFIP2 NUMA1 NUP153 NUP155 NUP188 NUP210 NUP214 NUP62 NUP88 NUP93 NUSAP1 NXF1 P4HB PA2G4 PABPC1
PABPC3 PABPC4 PABPN1 PACS1 PAFAH1B3 PAICS PAIP2 PAK4 PARD3 PARN PARP1 PARP2 PATL1 PATZ1 PAXIP1 PBXIP1 PCBD1 PCBP1 PCBP2 PCBP3 PCM1 PCMT1 PDCD10 PDCD6 PDCD6IP
PDE4A PDF PDHA1 PDHB PDIA3 PDIA5 PDIA6 PDPK1 PDS5A PDXK PDZD8 PEBP1 PECR PEG10 PEG3 PELP1 PES1 PFDN2 PFKL PFKM PFKP PFN1 PFN2 PGAM1 PGAM2
PGAM5 PGD PGK1 PHACTR4 PHB1 PHB2 PHF3 PHF5A PHGDH PHLDB1 PI4KA PICALM PIGS PIK3C2A PIK3R2 PIN1 PIP PIP4K2A PIP4K2C PITPNB PKM PKMYT1 PKN1 PKN2 PKN3
PKP1 PKP3 PLA1A PLA2G4A PLCD3 PLEC PLEK2 PLK1 PLK4 PLLP PLOD1 PLOD3 PLRG1 PLS1 PLS3 PLXNB2 PMVK PNKP PNN PNO1 PNP PNPLA6 POF1B POFUT2 POLB
POLD1 POLD2 POLD3 POLDIP3 POLG POLG2 POLR1A POLR1C POLR1E POLR1G POLR2A POLR2B POLR2C POLR2D POLR2E POLR2H POLR2I POLR3A POLR3B POLR3C POLR3D POLR3E POLR3F POLRMT POP1
POP4 POP5 POTEE POTEKP PPA1 PPIA PPID PPIG PPIH PPIL1 PPIL4 PPM1A PPM1B PPP1CA PPP1CB PPP1CC PPP1R10 PPP1R13B PPP2CA PPP2R1A PPP2R2B PPP3CB PPT1 PRDX1 PRDX2
PRDX3 PRDX4 PRDX6 PRH2 PRICKLE1 PRICKLE3 PRKAA1 PRKAB1 PRKAB2 PRKAG1 PRKCA PRKCB PRKCD PRKCI PRKCQ PRKCZ PRKD1 PRKD2 PRKDC PRMT1 PRMT5 PRP4K PRPF19 PRPF3 PRPF31
PRPF38B PRPF39 PRPF4 PRPF6 PRPF8 PRPH PRRC1 PRRC2A PRRC2C PSIP1 PSMA1 PSMA4 PSMA6 PSMA7 PSMB1 PSMB2 PSMB5 PSMC3 PSMC4 PSMC5 PSMC6 PSMD11 PSMD12 PSMD13 PSMD2
PSMD3 PSMD9 PSME3 PSPC1 PTBP1 PTBP3 PTCD1 PTCD3 PTCH2 PTGES2 PTGES3 PTGFRN PTK2 PTK2B PTOV1 PTPN11 PTPN13 PTPN18 PTPN23 PTPN9 PTRH2 PUF60 PUM1 PUM3 PURA
PUS1 PUS7 PUS7L PWP1 PXN PYCR1 PYCR3 PYGL PYM1 QARS QKI QPCT RAB10 RAB11A RAB11FIP5 RAB15 RAB1A RAB21 RAB33B RAB35 RAB39A RAB3GAP2 RAB5A RAB5B RAB5C
RAB6A RAB7A RAB8A RABL6 RAC1 RAC2 RACK1 RAD21 RAE1 RALA RALB RALY RAMAC RAN RANBP1 RANBP2 RANBP6 RANGAP1 RAP1B RAP2B RARS1 RARS2 RASA1 RASAL3 RASSF10
RASSF7 RASSF9 RAVER1 RB1CC1 RBBP4 RBBP6 RBBP7 RBM10 RBM12 RBM14 RBM15 RBM17 RBM19 RBM22 RBM26 RBM27 RBM28 RBM3 RBM34 RBM39 RBM4 RBM42 RBM4B RBMS1 RBMX
RBMXL2 RCBTB1 RCC1 RCC2 RCN2 RDX RECQL REPS1 RFC1 RFC2 RFC3 RFC4 RFC5 RGS3 RHEB RHOC RHOG RIOK2 RIPK2 RNASE3 RNASEH1 RNF126 RNF2 RNMT RO60
ROCK1 RPA1 RPA2 RPA3 RPAP2 RPF2 RPL10 RPL10A RPL10L RPL11 RPL12 RPL13 RPL13A RPL14 RPL15 RPL17 RPL18 RPL18A RPL19 RPL21 RPL22 RPL23 RPL23A RPL24 RPL26
RPL26L1 RPL27 RPL27A RPL28 RPL3 RPL30 RPL31 RPL32 RPL34 RPL35 RPL35A RPL36 RPL36A RPL36AL RPL37 RPL37A RPL38 RPL4 RPL5 RPL6 RPL7 RPL7A RPL7L1 RPL8 RPLP0
RPLP1 RPLP2 RPN1 RPN2 RPP30 RPP38 RPRD1B RPS10 RPS11 RPS12 RPS13 RPS14 RPS15 RPS15A RPS16 RPS17 RPS18 RPS19 RPS19BP1 RPS2 RPS20 RPS21 RPS23 RPS24 RPS25
RPS26 RPS27 RPS27L RPS28 RPS29 RPS3 RPS3A RPS4X RPS4Y1 RPS4Y2 RPS5 RPS6 RPS6KA1 RPS6KA2 RPS6KA3 RPS7 RPS8 RPS9 RPSA RPTN RPTOR RPUSD2 RRAS RRP1 RRP12
RRS1 RSL1D1 RTCA RTCB RTRAF RUVBL1 RUVBL2 RXRB S100A10 S100A11 S100A14 S100A16 S100A7 S100A8 S100A9 SACK1A SAFB2 SAG SAMHD1 SAPCD2 SAR1A SAR1B SARNP SARS1 SART1
SART3 SCAF11 SCAF4 SCAP SCCPDH SCP2 SCRIB SCYL2 SDAD1 SDCBP SDF2 SDF2L1 SDF4 SDHA SDHB SEC16A SEC22B SEC23A SEC23B SEC24A SEC24B SEC24C SEC31A SEC31B SEC61A1
SEH1L SEPTIN11 SEPTIN2 SEPTIN7 SEPTIN9 SERBP1 SERPINB13 SERPINB2 SERPINB3 SERPINB4 SERPINH1 SF1 SF3A1 SF3A2 SF3A3 SF3B1 SF3B2 SF3B3 SF3B4 SF3B5 SFN SFPQ SFXN1 SGPL1 SH3RF2
SHC1 SHMT2 SHOC2 SIK2 SIK3 SIRT7 SLC1A3 SLC25A1 SLC25A24 SLC25A3 SLC25A5 SLC25A6 SLC27A2 SLC2A1 SLC3A2 SLIRP SLK SLTM SLX9 SMARCA4 SMARCA5 SMARCAL1 SMARCB1 SMARCC1 SMARCC2
SMC1A SMC2 SMC3 SMC4 SMCHD1 SMR3B SMU1 SMURF2 SNAPIN SND1 SNRNP200 SNRNP27 SNRNP70 SNRPA SNRPA1 SNRPB SNRPB2 SNRPC SNRPD1 SNRPD2 SNRPD3 SNRPE SNRPF SNRPG SNU13
SNX2 SNX3 SNX5 SORBS1 SOX15 SPAG5 SPATS2L SPEG SPIN1 SPRR2E SPTAN1 SPTBN1 SQOR SQSTM1 SRC SREK1 SRI SRM SRP14 SRP54 SRP68 SRP72 SRP9 SRPK1 SRPK2
SRPRA SRPRB SRRM1 SRRM2 SRRT SRSF1 SRSF10 SRSF11 SRSF2 SRSF3 SRSF4 SRSF5 SRSF6 SRSF7 SRSF9 SSB SSBP1 SSR4 SSRP1 STARD10 STAT5B STAU1 STBD1 STIP1 STK16
STK38 STK38L STMN1 STOM STON2 STRAP STRBP STX3 STX7 STXBP5 SUB1 SUMF2 SUPT16H SUPT4H1 SUPT5H SUPV3L1 SYK SYMPK SYNCRIP SYNE1 TAB2 TAF15 TAGLN2 TANK TAOK1
TAOK3 TARDBP TARS1 TARS2 TBC1D15 TBC1D2B TBC1D4 TBK1 TBKBP1 TBL2 TCERG1 TCOF1 TCP1 TDP1 TDRD5 TEC TECR TEFM TENM3 TESK2 TEX10 TF TFAM TFB2M TFG
TFPI TFRC TGFBR1 TGM1 TGM3 THBS1 THOC6 THRAP3 THUMPD1 THYN1 TIA1 TIAL1 TIMM13 TIMM50 TJP1 TJP2 TLN1 TMA16 TMC1 TMED10 TMEM109 TMEM160 TMEM214 TMEM33 TMEM43
TMEM94 TMOD2 TMOD3 TMPO TMX1 TNFRSF14 TNIK TNK1 TNK2 TNPO1 TNRC6B TOE1 TOMM34 TOP1 TOP2A TOP2B TOR1A TOR1AIP2 TOX4 TP53 TP53BP2 TPD52 TPD52L2 TPI1 TPM3
TPM4 TPR TRA2A TRA2B TRAF6 TRAP1 TRAPPC3 TRIM21 TRIM25 TRIM28 TRIM29 TRIM45 TRIM56 TRIP12 TRMT112 TRMT2A TRMT6 TRMT61A TRMT61B TSLIG2 TSLIG3A TSLIG3B TSLIG3C TSN TSPAN8
TSR1 TSR2 TTBK2 TTC39B TTC9C TTLL12 TTN TUBA1B TUBA1C TUBA3C TUBA4A TUBB TUBB1 TUBB2A TUBB4B TUBB6 TUFM TUT4 TXN TXNDC5 TYK2 TYMS U2AF1 U2AF2 U2SURP
UBA1 UBA5 UBA52 UBAP2L UBB UBC UBE2M UBE2N UBE2NL UBL5 UBR4 UBTF UCK2 UFL1 UHRF1 UIMC1 ULK1 ULK3 UNC45A UNC80 UPF1 USP10 USP24 USP39 USP7
USP9X UTP14A UTP18 UTP23 UTP3 VAMP8 VANGL1 VAPA VARS1 VARS2 VASP VCAM1 VCL VCP VDAC1 VDAC2 VIM VPS26A VPS35 VPS4B VPS51 VSIG8 VSNL1 VTA1 VTN
WASF2 WASHC2C WASHC3 WASHC4 WBP2 WDFY3 WDR11 WDR36 WDR45B WDR5 WDR6 WDR62 WDR77 WEE1 XAB2 XPA XPO1 XPO5 XPO7 XRCC1 XRCC5 XRCC6 XRN2 YAE1 YARS1
YARS2 YBX1 YBX3 YES1 YTHDC2 YTHDF1 YTHDF2 YTHDF3 YWHAB YWHAE YWHAG YWHAQ YWHAZ ZC2HC1A ZC3H11A ZC3H14 ZC3H15 ZC3H4 ZC3HAV1 ZC3HAV1L ZCCHC3 ZCCHC8 ZFP91 ZFR ZNF326
ZNF510 ZNF638 ZNF787 ZRANB2 ZYX
